Gene set: histone methyltransferase complex (GO:0035097)
Species: Caenorhabditis elegans
Database: WormEnrichr library GO Cellular Component AutoRIF Predicted zscore
Set type: genes predicted for the term from their co-expression with genes already linked to it

Genes (200):
flh-3, memb-1, hcp-6, bet-2, atz-1, nrde-3, baz-2, panl-3, cdl-1, C39B5.2, inx-3, rtfo-1, mag-1, dscc-1, cht-1, chaf-1, Y4C6B.1, nova-1, spr-3, M02D8.3, pig-1, bir-1, capg-1, cyk-4, rsp-6,
bra-1, ZK484.3, citk-1, cec-8, lsd-1, F22B5.10, lido-9, cdc-25.2, chdp-1, lin-53, unc-37, hmg-11, mis-12, T24B8.3, adr-1, cks-1, bub-3, ekl-4, F13A7.14, fbxc-40, pbrm-1, lsy-2, sys-1, cec-4, inx-2,
erh-2, C36B1.14, F33E2.5, D2089.8, pola-1, hlh-2, pabp-2, Y42H9AR.4, ung-1, C06E1.1, attf-2, mrg-1, F48F7.6, hrpf-2, F53H1.4, ced-4, C07D10.5, T09B4.5, F44F1.6, F33H2.3, lsy-22, hst-6, swsn-2.2, top-1, Y69A2AR.28,
R05F9.9, let-418, sex-1, ari-1.2, rsp-4, efl-1, rnp-2, C05D9.7, R11G1.7, ska-1, dhhc-1, ani-1, pcn-1, dpy-30, ash-2, snrp-3, pap-1, jhdm-1, kbp-2, rif-1.1, swsn-9, hil-3, dpff-1, C35E7.5, cdk-4,
tag-294, swsn-7, grp-1, coh-1, fox-1, rnp-4, Y39G8B.2, ham-3, C08B11.9, cdc-14, E02D9.1, tam-1, C41D11.9, T26C12.3, T07F10.3, C17E4.20, mdf-2, ZK1053.4, F36D3.1, sdc-1, tost-1, zen-4, cec-5, swsn-6, htz-1,
fbxc-51, Y82E9BR.17, cyb-1, arrd-1, pen-2, dpy-26, K05C4.7, unc-84, lin-65, hmg-1.2, elof-1, asd-1, R09F10.3, T23C6.4, sms-2, C01G6.3, nono-1, taf-10, swsn-4, cya-1, ssup-72, set-10, hel-1, mdt-18, pqn-21,
ceh-86, ced-9, mig-14, F52D10.2, ztf-11, T05H4.11, ubc-3, jmjd-2, C02B10.4, arf-1, rsp-2, K04G7.1, sam-4, rfc-3, set-1, bud-31, F25H2.4, tres-1, brc-1, cdt-1, lin-54, Y82E9BR.1, gei-4, EEED8.15, nrd-1,
penr-1, snfc-5, rpa-2, D1046.18, die-1, dnj-23, F54D5.5, mcm-7, kle-2, tba-1, lgg-1, gfl-1, skr-21, alg-2, swsn-1, hrpa-1, swan-1, bath-9, apc-11, T05H10.4, his-72, sorf-1, lin-37, cdk-1, rpb-7
